myristoyl-[acyl-carrier-protein] hydrolase activity (GO:0016295)
Homo sapiens, miEAA, GO Annotations indirect mature

microRNAs (39):
hsa-miR-106a-5p, hsa-miR-106b-5p, hsa-miR-150-5p, hsa-miR-17-5p, hsa-miR-186-3p, hsa-miR-2053, hsa-miR-20a-5p, hsa-miR-20b-5p, hsa-miR-302a-3p, hsa-miR-302b-3p, hsa-miR-302c-3p, hsa-miR-302d-3p, hsa-miR-302e, hsa-miR-331-3p, hsa-miR-3679-3p, hsa-miR-3682-5p, hsa-miR-372-3p, hsa-miR-373-3p, hsa-miR-4699-3p, hsa-miR-4729, hsa-miR-498-5p, hsa-miR-512-3p, hsa-miR-519d-3p, hsa-miR-520a-3p, hsa-miR-520b-3p,
hsa-miR-520c-3p, hsa-miR-520d-3p, hsa-miR-520e-3p, hsa-miR-520g-3p, hsa-miR-520h, hsa-miR-526b-3p, hsa-miR-569, hsa-miR-5696, hsa-miR-6778-3p, hsa-miR-6801-3p, hsa-miR-6810-3p, hsa-miR-6826-3p, hsa-miR-6882-3p, hsa-miR-93-5p
